Organism: Homo sapiens
Source: DIANA-TarBase v9

Targets supported by HITS-CLIP (21):
- CPSF6 (cleavage and polyadenylation specific factor 6)
- DDX17 (DEAD-box helicase 17)
- ELF4 (E74 like ETS transcription factor 4)
- ENSG00000282034
- GATAD2B (GATA zinc finger domain containing 2B)
- GPATCH1 (G-patch domain containing 1)
- HMGA1 (high mobility group AT-hook 1)
- IGF1R (insulin like growth factor 1 receptor)
- KIDINS220 (kinase D interacting substrate 220)
- LRCH3 (leucine rich repeats and calponin homology domain containing 3)
- MAP3K7 (mitogen-activated protein kinase kinase kinase 7)
- PATL1 (PAT1 homolog 1, processing body mRNA decay factor)
- PSME4 (proteasome activator subunit 4)
- SF3B2 (splicing factor 3b subunit 2)
- SLC30A1 (solute carrier family 30 member 1)
- SMIM14 (small integral membrane protein 14)
- SMUG1 (single-strand-selective monofunctional uracil-DNA glycosylase 1)
- SRCAP (Snf2 related CREBBP activator protein)
- SSR2 (signal sequence receptor subunit 2)
- TIMELESS (timeless circadian regulator)
- TMEM109 (transmembrane protein 109)

Targets supported by PAR-CLIP (88):
- TRIB1 (tribbles pseudokinase 1)
- EIF3B (eukaryotic translation initiation factor 3 subunit B)
- PSKH1 (protein serine kinase H1)
- ATF5 (activating transcription factor 5)
- MKRN2 (makorin ring finger protein 2)
- PNPO (pyridoxamine 5'-phosphate oxidase)
- PIK3AP1 (phosphoinositide-3-kinase adaptor protein 1)
- SLC35F2 (solute carrier family 35 member F2)
- USP7 (ubiquitin specific peptidase 7)
- EIF4A2 (eukaryotic translation initiation factor 4A2)
- WBP1L (WW domain binding protein 1 like)
- RAC1 (Rac family small GTPase 1)
- EIF3L (eukaryotic translation initiation factor 3 subunit L)
- TUBB (tubulin beta class I)
- EIF4E2 (eukaryotic translation initiation factor 4E family member 2)
- TAGLN2 (transgelin 2)
- MALSU1 (mitochondrial assembly of ribosomal large subunit 1)
- LARP1 (La ribonucleoprotein 1, translational regulator)
- WSB1 (WD repeat and SOCS box containing 1)
- ACTB (actin beta)
- G3BP1 (G3BP stress granule assembly factor 1)
- SERBP1 (SERPINE1 mRNA binding protein 1)
- ETV6 (ETS variant transcription factor 6)
- SPATA2 (spermatogenesis associated 2)
- TXLNA (taxilin alpha)
- TPT1 (tumor protein, translationally-controlled 1)
- EIF2A (eukaryotic translation initiation factor 2A)
- PSMD3 (proteasome 26S subunit, non-ATPase 3)
- FBXO6 (F-box protein 6)
- RGL1 (ral guanine nucleotide dissociation stimulator like 1)
- DVL3 (dishevelled segment polarity protein 3)
- ITPA (inosine triphosphatase)
- UBE2G1 (ubiquitin conjugating enzyme E2 G1)
- ITPKB (inositol-trisphosphate 3-kinase B)
- TNRC6A (trinucleotide repeat containing adaptor 6A)
- RTN4 (reticulon 4)
- RETREG2 (reticulophagy regulator family member 2)
- SETD7 (SET domain containing 7, histone lysine methyltransferase)
- COG1 (component of oligomeric golgi complex 1)
- ATP6V0E1 (ATPase H+ transporting V0 subunit e1)
- SAP18 (Sin3A associated protein 18)
- ELMO2 (engulfment and cell motility 2)
- RRM1 (ribonucleotide reductase catalytic subunit M1)
- H2AC17 (H2A clustered histone 17)
- PRPF8 (pre-mRNA processing factor 8)
- CAND1 (cullin associated and neddylation dissociated 1)
- E2F2 (E2F transcription factor 2)
- NFIB (nuclear factor I B)
- STK38 (serine/threonine kinase 38)
- H4C2 (H4 clustered histone 2)
- CDC25A (cell division cycle 25A)
- TCF3 (transcription factor 3)
- HNRNPC (heterogeneous nuclear ribonucleoprotein C)
- SLC49A3 (solute carrier family 49 member 3)
- CCND3 (cyclin D3)
- LDHA (lactate dehydrogenase A)
- PKN3 (protein kinase N3)
- CS (citrate synthase)
- COX6A1 (cytochrome c oxidase subunit 6A1)
- BCL9L (BCL9 like)
- ZNF618 (zinc finger protein 618)
- PPP3R1 (protein phosphatase 3 regulatory subunit B, alpha)
- EIF4B (eukaryotic translation initiation factor 4B)
- HSP90AB1 (heat shock protein 90 alpha family class B member 1)
- TIPARP (TCDD inducible poly(ADP-ribose) polymerase)
- RPS4Y1 (ribosomal protein S4 Y-linked 1)
- IFI30 (IFI30 lysosomal thiol reductase)
- PLAGL2 (PLAG1 like zinc finger 2)
- PRPF3 (pre-mRNA processing factor 3)
- VPS13B (vacuolar protein sorting 13 homolog B)
- SLC25A28 (solute carrier family 25 member 28)
- HNRNPCL2 (heterogeneous nuclear ribonucleoprotein C like 2)
- DCTN2 (dynactin subunit 2)
- GOT1 (glutamic-oxaloacetic transaminase 1)
- SLC7A5 (solute carrier family 7 member 5)
- PABPN1 (poly(A) binding protein nuclear 1)
- ENSG00000260836
- VDAC2 (voltage dependent anion channel 2)
- CARD10 (caspase recruitment domain family member 10)
- SARAF (store-operated calcium entry associated regulatory factor)
- MGRN1 (mahogunin ring finger 1)
- PPP6C (protein phosphatase 6 catalytic subunit)
- PHF13 (PHD finger protein 13)
- TRIM28 (tripartite motif containing 28)
- PARP1 (poly(ADP-ribose) polymerase 1)
- KCTD2 (potassium channel tetramerization domain containing 2)
- SON (SON DNA and RNA binding protein)
- SERPINB9 (serpin family B member 9)

microRNA: hsa-miR-4746-5p
